Organism: Homo sapiens
Source: miEAA, miRPathDB GO Cellular component mature

microRNAs (2):
- hsa-miR-34a-5p
- hsa-miR-142-3p

microRNA set: alphav-beta3 integrin-HMGB1 complex
